adenohypophysis morphogenesis
Rattus norvegicus, Gene Ontology annotations

The process in which the anatomical structures of the adenohypophysis are generated and organized. The adenohypophysis is the anterior part of the pituitary. It secretes a variety of hormones and its function is regulated by the hypothalamus.

Identifier: GO:0048855
Synonyms: adenophysis morphogenesis; anterior pituitary gland morphogenesis; anterior pituitary morphogenesis
Parent terms: is a anatomical structure morphogenesis; part of adenohypophysis development; part of hypophysis morphogenesis
Aspect: biological process
Evidence codes: ISO sequence orthology

Genes annotated directly (1):
- Duox2 (dual oxidase 2): acts upstream of or within, ISO
